# autosomal dominant intellectual developmental disorder 19

Organism: Xenopus laevis
Source: Alliance of Genome Resources disease annotations
Evidence codes: IEA electronic annotation

An autosomal dominant intellectual developmental disorder that has material basis in an autosomal dominant mutation of the CTNNB1 gene on chromosome 3p22.1.

Associated genes (2):
- ctnnb1.L (catenin beta 1 L homeolog): implicated via orthology, IEA based on CTNNB1 (Hsa)
- ctnnb1.S (catenin beta 1 S homeolog): implicated via orthology, IEA based on CTNNB1 (Hsa)

Identifier: DOID:0070049
Synonyms: autosomal dominant mental retardation 19; autosomal dominant non-syndromic intellectual disability 19; CTNNB1-RELATED SYNDROMIC INTELLECTUAL DISABILITY; MRD19; NEDSDV; neurodevelopmental disorder with spastic diplegia and visual defects
Parent terms: is a autosomal dominant intellectual developmental disorder
